Organism: Homo sapiens
Source: ChEA3 tissue library, muscle
Content: genes co-expressed with the factor in samples of this tissue

Co-expressed genes (300):
RNASEH2B, GPR35, CHST5, GPR85, DCUN1D3, UBTFL9, RPGRIP1, RUNX3, SLX4IP, AC091493.1, RP11-350G24.2, SCUBE1, EHF, HMGN1P14, GALNT3, TTLL5, RGS1, MTHFD2P1, RPS3AP46, CA1, IGLV2-11, TSPAN1, ADAMDEC1, CYCSP35, JCHAIN,
B3GNT3, MINAR2, TNFRSF13C, IGKV1-5, NXPE1, FCGBP, MUC17, EPS8L3, RP11-172C16.4, AGR2, IGKV1-9, IGHA1, IGKC, MUC13, CLCA1, MUC2, GPR15, GPR15LG, IGHA2, MUC4, MUC12, CEACAM5, NXPE4, MUC5B, AC098826.5,
REG4, IGLC2, RP11-428P16.3, AC069513.1, IGHV1-69-2, MS4A1, IGHJ4, SPINK4, CEACAM6, CH17-224D4.2, CTD-2007N20.1, OLFM4, AC233755.1, FXYD3, MUC5AC, TMPRSS2, IGHJ5, IGKV3-20, CH17-60O17.5, IGHV3-21, IGHV1-18, OR8B5P, TRIM15, LGALS4, ELAVL3,
QTRT1P1, KRT20, IGHJ3P, IGHV3-7, IGKV3-11, IGKV3-15, NOX1, IGLV2-14, SACK1E, PIGR, CDH17, TRIM40, IGHV3-72, FAM3D, LRRC31, SLC6A7, AGR3, IGKV1D-39, RETNLB, KRTAP5-4, CLRN3, CEACAM1, IGLV3-1, SCNN1B, ZG16,
IGHV1OR15-4, RP11-361C13.1, CEACAM7, SLC44A4, IGHV4-39, TFF3, B3GNT6, POF1B, AIFM3, LRATD1, CAPN8, SLC26A3, CFTR, HNF1B, IGHV4-59, IGKV1-6, B3GALT5, MUC3A, IGHV3-23, IGHG4, TRIM38, BNIP3P4, LA16C-13E4.3, FFAR2, IGHV3-48,
C9orf152, IGLV2-8, ST6GALNAC1, GUCA2A, TFCP2L1, HNF4A, SATB2, TTC39C, AC000111.4, IGLC3, CLDN3, ATP2C2, FABP5P3, CLDN8, PHGR1, IGKV1-17, KLF6, MISP, ATOH1, PRR15L, TMIGD1, IGHV3-15, IGHV1-69, MS4A12, NHERF4,
CAPN13, CLDN7, PLA2G2A, GPX2, ISX, FAM177B, IGKV1-12, PLAC8, RP11-747H7.1, RP11-43P5.1, IL7R, GSTT4, IGHJ2, BICDL2, INSL5, IGHV4-61, CDHR1, IGKV4-1, IGHV3-11, BAG4, B3GNT7, CTD-2165H16.3, LEFTY1, CBLC, IGHV1-2,
VMP1, IGHV4-34, IGKV1-33, RP11-480O10.2, ELF3, ABCC3, ISG20, IGHV4-28, VSIG2, LCN2, SEC63P2, OR9Q1, IGLV1-47, PDGFA, ERN2, TC2N, IGKV1-16, AOC1, ANO7, SLC17A4, IGLV7-43, GPA33, RP11-334E6.2, GPRC5A, ETV6,
RP11-548H18.2, WNT3, NR1I2, ARL14, IGKJ4, IGKJ5, MST1R, PPM1N, SULT1A1, ARHGEF35, S100P, MCL1, BEST2, RP11-314N13.10, APOBR, DQX1, MMP19, IGLV1-40, TRIM31, IGLC1, GPATCH2, RP11-460N11.2, IGHV5-51, IGHV6-1, IGHV4-55,
AMN, CTSS, GSAP, RP11-93O17.2, TRPM6, IGHV1-46, BCDIN3D, IGHJ3, IGHM, IRF4, PRR5L, NDUFS5P1, PDCD4, CD3G, GCNT3, GCSAM, ADRB1, EPCAM, IGHV3-33, MYO1A, MPZL2, MPZL3, MCTP2, SLC26A2, FABP1,
MS4A2, DENND2D, HNF4G, TTC21A, F3, ST14, AC000111.5, NIFKP4, IGKV1-27, CAPN9, TNFRSF11A, CELF4, SNRPEP10, TLR6, CDCA4P2, TLDC2, ADAD1P2, CYTIP, MLKL, IGKV2-24, FUT3, IGKV3D-20, TUT7, WDR43, ESRP1,
FOXA2, IGKV2D-28, RP11-473P24.2, ELAPOR1, CLCA4, MSI1, SYT14, ATP2A3, RP11-809N8.5, IGHV3-6, NFKBIZ, PIK3CG, RBM47, CDH19, AC012306.2, BIRC3, AC136616.2, IL22RA1, MON1B, IGHV3-74, FRYL, IKZF1, IGKV3-7, SPDYA, GTSF1

Transcription factor: PRDM1 (PR/SET domain 1)
